Organism: Homo sapiens
Source: miEAA, NPInter mature

microRNAs (8):
- hsa-miR-185-3p
- hsa-miR-212-5p
- hsa-miR-369-3p
- hsa-miR-374a-3p
- hsa-miR-374b-3p
- hsa-miR-4644
- hsa-miR-494-3p
- hsa-miR-543

microRNA set: PSMG1
